Organism: Homo sapiens
Source: Harmonizome dataset HMDB Metabolites of Enzymes
Set type: metabolite
Association: protein-metabolite associations by manual literature curation
Measurement: association by literature curation

Genes (34):
APOA1 APOA5 LPL LIPF LIPE LIPG CPT1A APOE CEL CPT1B LIPC CETP CD36 PNLIP MOGAT2 DGAT2 SLC27A1 MGLL APOC3 PNPLA3 P4HB LIPA CPT2 MOGAT1 PNLIPRP2
PLB1 APOA4 MTTP PNLIPRP1 MOGAT3 APOB DGAT1 CES1 PNPLA4

Gene list: TG(14:0/20:1(11Z)/18:1(11Z))
Link: http://www.hmdb.ca/metabolites/HMDB42400
